Organism: Homo sapiens
Source: Enrichr library PFOCR Pathways 2023
Set type: genes read from a pathway figure of a published paper
Resource: https://pfocr.wikipathways.org/

Genes (9):
- AHRR (aryl hydrocarbon receptor repressor)
- AIP (AHR interacting HSP90 co-chaperone)
- SRC (SRC proto-oncogene, non-receptor tyrosine kinase)
- IDO1 (indoleamine 2,3-dioxygenase 1)
- CYP1A2 (cytochrome P450 family 1 subfamily A member 2)
- ARNT (aryl hydrocarbon receptor nuclear translocator)
- CYP1A1 (cytochrome P450 family 1 subfamily A member 1)
- CYP1B1 (cytochrome P450 family 1 subfamily B member 1)
- AHR (aryl hydrocarbon receptor)

Gene list: PMC8027889 F1
Study: PMC8027889
